REACTOME_ADHERENS_JUNCTIONS_INTERACTIONS
Homo sapiens, MSigDB 2026.2.Hs, Reactome pathways

Adherens junctions interactions

Exact source: R-HSA-418990

Members (268):
FOXJ2, H2BC5, CTSS, H2AC19, H2BC3, WT1, CDH13, H3C4, NFKB1, SPCS3, FOXP2, KMT5A, H2AC7, CTSB, ACTG2, TLE1, H3C12, H4C14, CDH8, H2BC10, ZBTB33, H3C1, H2BC12L, MIR200C, CDH19,
H3C13, OST4, PSMB7, PSMA3, SMARCA4, H2AC8, STT3A, MIR9-1, KLF9, H2BC14, PSMD3, KDM1A, CTBP1, H2BC21, MCRIP1, EPS15, PSMB5, BHLHE22, PSMB4, PSMC4, PSMC5, H2BC4, DNM2, SEM1, H4C9,
H2AC18, CDH6, FOXF1, SNAI1, PSMD7, DDOST, H4C3, PSMD12, H3C3, H2BC6, RB1, H3C8, PRKCSH, PSMC2, AGO3, PKM, UBC, RBBP4, SEC11C, FOXA2, H3C11, STAT3, ILF3, UBB, FARP2,
SP1, PSMD13, MOV10, HDAC2, RAC1, CDC42, H4C16, ANK3, H2BC17, H4C13, ARID1A, H4C2, PSMA5, MAPK3, CSNK2A3, CDH4, AGO1, ARHGAP32, RNF19B, ADAM19, PSMC3, JAK2, IL6R, NECTIN2, H2AJ,
H4C6, IL6, SPCS1, NECTIN1, H2BC7, ACTC1, H2AC6, ACTA2, MYCN, PSMA7, NECTIN3, FOXQ1, CDH3, H2BC1, TYK2, TCF3, TCF12, ADAM33, XIAP, H2BC26, PIP5K1C, H4C8, RPN2, CANX, H2AC20,
KLF4, CADM2, EZH2, H2AB1, TMEM258, MPHOSPH8, H2BC15, H2BC13, VCL, H3C10, ZEB1, CSNK2B, PSMD11, CADM1, MAPK1, H4C4, PSMC1, H3C7, TNRC6A, ACTG1, H3C6, PVR, MIR10B, PSMB2, JAK1,
HOXC8, RACK1, CBLL1, CDH7, DAD1, H3-3A, PCSK7, H4C11, SPCS2, FYN, PCSK6, UBA52, SNAI2, MIR9-2, PSMD14, AMOT, PSMA2, CTSL, PSMD1, RPS27A, PRDM8, NECTIN4, PSMB1, ELMO1, STRAP,
RBBP7, PSMD8, TIAM1, ACTB, ZMYM2, CDH12, CDH5, H2AX, ZEB2, H3C14, SIRT1, CTNNA1, AGO2, H2BC9, MOGS, POMT2, PSMB3, ZNF217, ANG, CDH24, CTBP2, RELA, BANP, PSMB6, CTNNB1,
IL6ST, H3C15, CDH1, MIR9-3, PSMD6, H2BC8, ZC3H12A, EED, CSNK2A1, CDH15, SUZ12, AGO4, TRAF7, PSMD2, SOX10, H2AC4, CADM3, H2AC14, H4C1, MYC, AFDN, H2BC11, BIRC2, RPN1, PSMA6,
ADRM1, H3-3B, CDH2, CDH9, H4C15, SEC11A, FURIN, CSNK2A2, HACE1, TNRC6B, TFAP2A, PSMA4, CDH17, JUP, GANAB, CTNND1, H4C5, H3C2, ACTA1, MTBP, DOCK1, MDM2, ARHGEF4, TNRC6C, H2BC12,
VAV2, CDH10, PSMA1, PSMC6, HEYL, TGIF2, TWIST1, CDH18, ANGPTL4, TWIST2, HDAC1, H4C12, POMT1, CDH11, DNTTIP1, OSTC, SRC, H2AZ2
